Compound: meta-sirtinol
Species: Homo sapiens
Database: DSigDB
Evidence: ChEMBL activity

Targets (1):
- SIRT1 (sirtuin 1)
